Organism: Rattus norvegicus
Source: miEAA, GO Annotations indirect mature

microRNAs (4):
rno-miR-29a-3p, rno-miR-34a-5p, rno-miR-146a-5p, rno-miR-34a-3p

microRNA set: endocardial cell differentiation (GO:0060956)
